Organism: Mus musculus
Source: Rat Genome Database disease ontology annotations
Further genes annotated only to more specific terms: 14447
Evidence codes: IAGP association of genotype and phenotype; ISO sequence orthology

Genes annotated directly (8):
- Sirt1 (sirtuin 1): ISO from CTD PMID:38043716
- Pcsk1 (proprotein convertase subtilisin/kexin type 1): IAGP from MouseDO
- Nfe2l2 (nuclear factor, erythroid derived 2, like 2): ISO from CTD PMID:38043716
- Cpe (carboxypeptidase E): ISO from CTD PMID:15358678
- B4galt1 (UDP-Gal:betaGlcNAc beta 1,4- galactosyltransferase, polypeptide 1): IAGP from MouseDO
- Gnas (GNAS complex locus): ISO from CTD PMID:1594625
- Rela (Rela proto-oncogene, NFKB subunit): ISO from CTD PMID:38043716
- Mtor (mechanistic target of rapamycin kinase): ISO from CTD PMID:29384525

Disease: endocrine system disease
A disease of anatomical entity that is located in endocrine glands which secretes a type of hormone directly into the bloodstream to regulate the body.
Identifier: DOID:28
Synonyms: diseases of endocrine system; DISORDER OF ENDOCRINE SYSTEM; endocrine disease; endocrine diseases; endocrine system diseases
Parent terms: is a disease of anatomical entity
Child terms with annotated genes: autoimmune disease of endocrine system (331); endocrine-cerebro-osteodysplasia syndrome (19); proprotein convertase 1/3 deficiency (1); alopecia, neurologic defects, and endocrinopathy syndrome (1); parathyroid gland disease (74); gonadal disease (11575); pancreas disease (2820); liver disease (6539); thyroid gland disease (8542); pituitary gland disease (179); thymus gland disease (4100); Estrogen Resistance (3); SHORT STATURE, MICROCEPHALY, AND ENDOCRINE DYSFUNCTION (1); Polyendocrine-Polyneuropathy Syndrome (1); Infantile-Onset Multisystem Neurologic, Endocrine, and Pancreatic Disease (2); Dwarfism (844); Endocrine Gland Neoplasms (13719); Endocrine Bone Diseases (94); Glucocorticoid Receptor Deficiency (1); diabetes mellitus (1418); adrenal gland disease (638)
